WAY-347791
Homo sapiens, Probes & Drugs

Targets (8):
- KMT2A (lysine methyltransferase 2A): biochemical pActivity 4.4
- FTL (ferritin light chain): biochemical pActivity 4.65
- USP2 (ubiquitin specific peptidase 2): biochemical pActivity 4.9
- AMPC: biochemical pActivity 5.35
- MEN1 (menin 1): biochemical pActivity 4.4
- TSHR (thyroid stimulating hormone receptor): biochemical pActivity 4.4
- HPGD (15-hydroxyprostaglandin dehydrogenase): biochemical pActivity 4.6
- MAPT (microtubule associated protein tau): biochemical pActivity 4.65
